Organism: Homo sapiens
Source: Probes & Drugs

Targets (5):
- ADORA1 (adenosine A1 receptor): biochemical pActivity 4.53
- ADORA3 (adenosine A3 receptor): biochemical pActivity 4.59
- ESR1 (estrogen receptor 1): biochemical pActivity 4.69
- CHRM1 (cholinergic receptor muscarinic 1): cellular pActivity 4.81
- ADRA1A (adrenoceptor alpha 1A): cellular pActivity 4.61

Compound: QUINFAMIDE
